GO term: medium-term memory
Species: Drosophila melanogaster
Database: Gene Ontology annotations
Description: The memory process that deals with the storage, retrieval and modification of information received at a time ago that is intermediate between that of short and long term memory (30min - 7hrs in Drosophila melanogaster).
Identifier: GO:0072375
Synonyms: middle-term memory
Parent terms: is a memory
Aspect: biological process
Evidence codes: IDA direct assay; IGI genetic interaction; IMP mutant phenotype

Genes annotated directly (18):
- amn (amnesiac): involved in, IMP PMID:16135747
- CanA1 (Calcineurin A1): involved in, IDA PMID:21917797
- CASK (CASK): involved in, IMP PMID:23543616
- CenG1A (Centaurin gamma 1A): involved in, IMP PMID:25921541
- CrebB (Cyclic-AMP response element binding protein B): involved in, IMP PMID:16135747
- dnc (dunce): involved in, IMP PMID:28416593
- Fmr1 (Fragile X messenger ribonucleoprotein 1): involved in, IMP PMID:25921541
- Inx6 (Innexin 6): involved in, IMP PMID:21530256
- Inx7 (Innexin 7): involved in, IMP PMID:21530256
- MCU (Mitochondrial calcium uniporter): involved in, IMP PMID:27568554
- meng (meng-po): involved in, IMP PMID:29473541
- MICU1 (Mitochondrial calcium uptake 1): involved in, IMP PMID:27568554
- Nmdar1 (NMDA receptor 1): involved in, IMP PMID:17982450
- Nmdar2 (NMDA receptor 2): involved in, IMP PMID:17982450
- Pink1 (PTEN-induced putative kinase 1): involved in, IMP PMID:28435104
- Rgk1 (Rad, Gem/Kir family member 1): involved in, IGI with dnc PMID:28416593; IGI with rut PMID:28416593; IMP PMID:28416593
- rut (rutabaga): involved in, IMP PMID:28416593
- wnd (wallenda): involved in, IMP PMID:29473541
